Organism: Rattus norvegicus
Source: Alliance of Genome Resources disease annotations
Evidence codes: IEA electronic annotation

Associated genes (2):
- Chst4 (carbohydrate sulfotransferase 4): implicated via orthology, IEA based on chst6 (Dre)
- Chst6 (carbohydrate sulfotransferase 6): implicated via orthology, IEA based on CHST6 (Hsa), chst6 (Dre)

Disease: macular corneal dystrophy
A corneal dystrophy that is characterized by corneal haze, bilateral loss of vision, eventually necessitating corneal transplantation resulting from progressive punctate opacities in the cornea.
Identifier: DOID:2565
Synonyms: corneal dystrophy, macular type; corneal macular dystrophies; Fehr corneal dystrophy; Groenouw type II corneal dystrophy; MCD
Parent terms: is a stromal dystrophy
